GO term: protein-FAD linkage
Species: Bos taurus
Database: Gene Ontology annotations
Description: The formation of a linkage between a protein amino acid and flavin-adenine dinucleotide (FAD).
Identifier: GO:0018293
Parent terms: is a protein modification process
Aspect: biological process
Evidence codes: ISS sequence or structural similarity

Genes annotated directly (1):
- SDHAF2 (succinate dehydrogenase complex assembly factor 2): involved in, ISS
